Organism: Nakaseomyces glabratus CBS 138
Source: Gene Ontology annotations
Aspect: biological process
Evidence codes: IEA electronic annotation

Genes annotated directly (1):
- TEF3: acts upstream of or within, IEA

Further genes annotated to more specific terms (221):
tE(UUC)7, tC(GCA)3, tG(GCC)8, tF(GAA)6, tC(GCA)2, tS(GCU)3, CAGL0B01837g, tQ(CUG)2, tR(UCU)3, tR(UCU)8, tK(CUU)10, tG(GCC)3, tR(ACG)4, tS(GCU)2, tP(UGG)1, tA(AGC)4, tK(CUU)6, tV(CAC)1, tA(AGC)5, CAGL0K08888g, tK(CUU)7, tL(CAA)1, tA(AGC)3, tL(UAA)2, tA(AGC)10,
tN(GUU)1, CAGL0L02915g, tE(UUC)8, tA(UGC)4, tA(UGC)3, tT(UGU)3, tE(UUC)2, tI(AAU)5, tS(CGA)1, TEF1, tM(CAU)7, tG(GCC)6, tI(AAU)2, tV(AAC)10, tN(GUU)3, tQ(UUG)4, tI(AAU)7, GCN3, tD(GUC)2, tV(UAC)2, tY(GUA)6, tA(UGC)2, tE(CUC)1, tA(AGC)2, tR(ACG)2,
tA(UGC)5, tT(AGU)2, CAGL0C01221g, tG(GCC)10, tL(UAA)1, tN(GUU)8, tI(AAU)6, tV(AAC)3, tK(UUU)2, tP(UGG)7, CAGL0G09669g, tV(AAC)5, tV(UAC)1, tW(CCA)1, tR(UCU)5, tG(GCC)2, tE(CUC)2, tI(UAU)2, tV(AAC)2, tE(CUC)3, tS(UGA)2, tS(AGA)5, tL(UAG)3, tM(CAU)3, CAGL0L06754g,
tE(UUC)5, TIF34, tG(GCC)7, tL(GAG)1, tF(GAA)3, tL(UAG)1, tG(GCC)5, tE(UUC)3, tY(GUA)1, tL(UAG)4, tA(UGC)1, tH(GUG)4, tI(AAU)1, tN(GUU)6, tK(CUU)4, tG(GCC)12, tS(AGA)4, tV(AAC)4, tF(GAA)1, tD(GUC)6, tY(GUA)4, tD(GUC)5, tM(CAU)4, tL(CAA)5, tY(GUA)3,
tG(UCC)2, tV(AAC)8, tL(CAA)7, tK(CUU)5, tK(CUU)2, SUP35, tT(AGU)6, tM(CAU)2, tS(UGA)1, tM(CAU)5, tN(GUU)9, CAGL0L12760g, tK(CUU)1, tP(UGG)2, tT(AGU)1, tR(ACG)3, tA(AGC)7, tG(GCC)9, tT(AGU)9, tN(GUU)7, tD(GUC)4, tL(UAG)2, tD(GUC)1, tT(AGU)8, tR(UCU)6,
tT(UGU)2, tS(AGA)1, tD(GUC)7, tK(CUU)9, tI(AAU)3, tS(AGA)8, tL(CAA)3, tR(ACG)1, tK(UUU)1, tR(UCU)1, tD(GUC)9, tM(CAU)6, tP(UGG)6, tV(AAC)6, tS(AGA)3, tK(CUU)8, tG(GCC)11, tR(UCU)4, tW(CCA)2, tA(AGC)1, tE(UUC)9, tQ(CUG)1, tA(AGC)6, tY(GUA)5, tQ(UUG)3,
tR(CCU)1, tP(UGG)3, tA(AGC)8, tD(GUC)3, tE(UUC)4, tT(AGU)7, tC(GCA)1, tT(CGU)1, tR(UCU)9, tT(UGU)1, tP(AGG)1, CAGL0A03168g, tK(CUU)12, tR(CCG)1, tV(AAC)1, tW(CCA)3, tT(AGU)5, tL(CAA)2, tS(AGA)6, tG(GCC)4, tS(GCU)1, tF(GAA)5, tI(AAU)8, tH(GUG)1, tV(AAC)7,
tW(CCA)5, tT(AGU)3, tS(AGA)7, tM(CAU)1, tF(GAA)2, tG(CCC)1, tG(GCC)1, tK(CUU)3, tQ(UUG)6, tK(CUU)11, tP(UGG)5, tP(UGG)4, tE(UUC)1, tR(UCU)7, tN(GUU)4, tQ(UUG)2, tV(AAC)9, tG(UCC)1, tI(UAU)1, tF(GAA)4, tL(CAA)8, tQ(UUG)1, tE(UUC)6, tL(CAA)4, tN(GUU)5,
tI(AAU)9, tS(AGA)2, tA(AGC)9, tS(AGA)9, tH(GUG)5, tL(UAA)3, tT(AGU)4, tY(GUA)2, tK(UUU)3, tL(CAA)6, CAGL0K01045g, tN(GUU)2, tI(AAU)4, tH(GUG)2, tH(GUG)6, tD(GUC)8, CAGL0K07832g, tW(CCA)4, tR(UCU)2, tQ(UUG)5, tH(GUG)3

GO term: cytoplasmic translation
The chemical reactions and pathways resulting in the formation of a protein in the cytoplasm. This is a ribosome-mediated process in which the information in messenger RNA (mRNA) is used to specify the sequence of amino acids in the protein.
Identifier: GO:0002181
Parent terms: is a translation
Child terms with annotated genes: cytoplasmic translational elongation (211); cytoplasmic translational initiation (8); cytoplasmic translational termination (2)
